GO term: t-UTP complex
Species: Mus musculus
Database: Gene Ontology annotations
Description: A protein complex that forms a subcomplex of the 90S preribosome and is required for the subsequent assembly of the rest of the preribosome. In S. cerevisiae, it is composed of Utp5p, Utp4p, Nan1p, Utp8p, Utp9p, Utp10 and Utp15p.
Identifier: GO:0034455
Synonyms: Nan1p-containing subcomplex of 90S preribosome
Parent terms: is a nuclear protein-containing complex; part of nucleolus
Aspect: cellular component
Evidence codes: IBA biological aspect of ancestor; IEA electronic annotation; ISO sequence orthology; ISS sequence or structural similarity

Genes annotated directly (2):
- Utp4 (UTP4 small subunit processome component): part of, ISS; IBA; IEA; ISO
- Nol11 (nucleolar protein 11): part of, ISS; ISO
